Compound: RETASPIMYCIN HYDROCHLORIDE
Species: Homo sapiens
Database: DGIdb

Targets (4):
- HSP90AA1 (heat shock protein 90 alpha family class A member 1): inhibitor; ChEMBL, GuideToPharmacology, TdgClinicalTrial
- ALK (ALK receptor tyrosine kinase): CIViC
- HSP90AA2P (heat shock protein 90 alpha family class A member 2, pseudogene): TdgClinicalTrial
- HSP90AB1 (heat shock protein 90 alpha family class B member 1): inhibitor; ChEMBL, TdgClinicalTrial
